# regulation of apoptotic process involved in outflow tract morphogenesis

Organism: Gallus gallus
Source: Gene Ontology annotations
Aspect: biological process
Evidence codes: IEA electronic annotation

Any process that modulates the frequency, rate or extent of apoptotic process involved in outflow tract morphogenesis.

Genes annotated directly (1):
- TGFB2 (transforming growth factor beta 2): involved in, IEA

Identifier: GO:1902256
Parent terms: is a regulation of apoptotic process involved in development
Regulates: regulates apoptotic process involved in outflow tract morphogenesis
